# chondrocyte development

Organism: Homo sapiens
Source: Harmonizome dataset GO Biological Process Annotations 2015
Set type: biological process

The process whose specific outcome is the progression of a chondrocyte over time, from its commitment to its mature state. Chondrocyte development does not include the steps involved in committing a chondroblast to a chondrocyte fate. (Gene Ontology, GO_0002063)

Genes (17):
- SFRP2 (secreted frizzled related protein 2)
- SERPINH1 (serpin family H member 1)
- MIA3 (MIA SH3 domain ER export factor 3)
- BMPR2 (bone morphogenetic protein receptor type 2)
- BMPR1B (bone morphogenetic protein receptor type 1B)
- CHST11 (carbohydrate sulfotransferase 11)
- SULF1 (sulfatase 1)
- RUNX2 (RUNX family transcription factor 2)
- COL27A1 (collagen type XXVII alpha 1 chain)
- CHSY1 (chondroitin sulfate synthase 1)
- EIF2AK3 (eukaryotic translation initiation factor 2 alpha kinase 3)
- BPNT2 (3'(2'), 5'-bisphosphate nucleotidase 2)
- SHOX2 (SHOX homeobox 2)
- COL11A1 (collagen type XI alpha 1 chain)
- FGF18 (fibroblast growth factor 18)
- MSX2 (msh homeobox 2)
- SULF2 (sulfatase 2)

Link: http://amigo.geneontology.org/amigo/term/GO:0002063
